# MAP1LC3A

Organism: Homo sapiens
Source: miEAA, miRTarBase mature

microRNAs (1):
- hsa-miR-335-5p
